Organism: Homo sapiens
Source: Enrichr library PFOCR Pathways 2023
Set type: genes read from a pathway figure of a published paper
Resource: https://pfocr.wikipathways.org/

Genes (10):
CASP14, EGFR, FADD, FAS, MCM7, MX1, OAS2, OAS3, PRKDC, STAT1

Set: PMC3394958 F6
Study: PMC3394958
